Factor: TRPS1 (transcriptional repressor GATA binding 1) (part 8 of 14)
Species: Homo sapiens
Database: GTRD 20.06
Method: at least one ChIP-seq meta-cluster of the factor in the promoter, -1000 to +100 bp from the transcription start site

Bound genes, continued:
ENSG00000278330, ENSG00000278333, ENSG00000278334, ENSG00000278342, ENSG00000278388, ENSG00000278400, ENSG00000278404, ENSG00000278408, ENSG00000278410, ENSG00000278413, ENSG00000278421, ENSG00000278451, ENSG00000278480, ENSG00000278484, ENSG00000278487, ENSG00000278499, ENSG00000278513, ENSG00000278526, ENSG00000278531, ENSG00000278572, ENSG00000278577, ENSG00000278582, ENSG00000278592, ENSG00000278593, ENSG00000278594,
ENSG00000278621, ENSG00000278638, ENSG00000278643, ENSG00000278650, ENSG00000278655, ENSG00000278667, ENSG00000278678, ENSG00000278683, ENSG00000278694, ENSG00000278734, ENSG00000278773, ENSG00000278778, ENSG00000278791, ENSG00000278797, ENSG00000278819, ENSG00000278822, ENSG00000278861, ENSG00000278864, ENSG00000278865, ENSG00000278872, ENSG00000278876, ENSG00000278877, ENSG00000278879, ENSG00000278881, ENSG00000278887,
ENSG00000278888, ENSG00000278893, ENSG00000278896, ENSG00000278901, ENSG00000278902, ENSG00000278911, ENSG00000278912, ENSG00000278913, ENSG00000278914, ENSG00000278915, ENSG00000278922, ENSG00000278928, ENSG00000278934, ENSG00000278944, ENSG00000278948, ENSG00000278949, ENSG00000278952, ENSG00000278953, ENSG00000278957, ENSG00000278962, ENSG00000278963, ENSG00000278964, ENSG00000278965, ENSG00000278966, ENSG00000278967,
ENSG00000278969, ENSG00000278971, ENSG00000278973, ENSG00000278977, ENSG00000278982, ENSG00000278991, ENSG00000278993, ENSG00000278995, ENSG00000278999, ENSG00000279001, ENSG00000279004, ENSG00000279005, ENSG00000279007, ENSG00000279009, ENSG00000279010, ENSG00000279011, ENSG00000279014, ENSG00000279015, ENSG00000279017, ENSG00000279021, ENSG00000279023, ENSG00000279029, ENSG00000279033, ENSG00000279035, ENSG00000279036,
ENSG00000279040, ENSG00000279042, ENSG00000279044, ENSG00000279048, ENSG00000279049, ENSG00000279054, ENSG00000279059, ENSG00000279063, ENSG00000279065, ENSG00000279066, ENSG00000279067, ENSG00000279069, ENSG00000279073, ENSG00000279075, ENSG00000279086, ENSG00000279087, ENSG00000279089, ENSG00000279093, ENSG00000279095, ENSG00000279106, ENSG00000279107, ENSG00000279114, ENSG00000279117, ENSG00000279119, ENSG00000279120,
ENSG00000279121, ENSG00000279122, ENSG00000279123, ENSG00000279125, ENSG00000279133, ENSG00000279136, ENSG00000279140, ENSG00000279143, ENSG00000279147, ENSG00000279149, ENSG00000279152, ENSG00000279161, ENSG00000279164, ENSG00000279172, ENSG00000279173, ENSG00000279174, ENSG00000279176, ENSG00000279183, ENSG00000279198, ENSG00000279199, ENSG00000279202, ENSG00000279203, ENSG00000279204, ENSG00000279205, ENSG00000279212,
ENSG00000279219, ENSG00000279220, ENSG00000279222, ENSG00000279227, ENSG00000279233, ENSG00000279239, ENSG00000279243, ENSG00000279244, ENSG00000279253, ENSG00000279257, ENSG00000279259, ENSG00000279273, ENSG00000279277, ENSG00000279283, ENSG00000279296, ENSG00000279300, ENSG00000279304, ENSG00000279306, ENSG00000279320, ENSG00000279322, ENSG00000279326, ENSG00000279329, ENSG00000279330, ENSG00000279337, ENSG00000279339,
ENSG00000279340, ENSG00000279347, ENSG00000279353, ENSG00000279358, ENSG00000279361, ENSG00000279362, ENSG00000279363, ENSG00000279366, ENSG00000279369, ENSG00000279370, ENSG00000279378, ENSG00000279381, ENSG00000279382, ENSG00000279393, ENSG00000279396, ENSG00000279401, ENSG00000279406, ENSG00000279407, ENSG00000279409, ENSG00000279412, ENSG00000279413, ENSG00000279414, ENSG00000279416, ENSG00000279422, ENSG00000279423,
ENSG00000279425, ENSG00000279429, ENSG00000279430, ENSG00000279431, ENSG00000279432, ENSG00000279437, ENSG00000279443, ENSG00000279444, ENSG00000279446, ENSG00000279450, ENSG00000279452, ENSG00000279455, ENSG00000279459, ENSG00000279460, ENSG00000279465, ENSG00000279466, ENSG00000279469, ENSG00000279471, ENSG00000279473, ENSG00000279476, ENSG00000279484, ENSG00000279487, ENSG00000279488, ENSG00000279489, ENSG00000279491,
ENSG00000279504, ENSG00000279509, ENSG00000279515, ENSG00000279518, ENSG00000279520, ENSG00000279522, ENSG00000279523, ENSG00000279524, ENSG00000279526, ENSG00000279527, ENSG00000279528, ENSG00000279532, ENSG00000279534, ENSG00000279536, ENSG00000279539, ENSG00000279546, ENSG00000279549, ENSG00000279555, ENSG00000279557, ENSG00000279562, ENSG00000279565, ENSG00000279567, ENSG00000279569, ENSG00000279572, ENSG00000279573,
ENSG00000279579, ENSG00000279581, ENSG00000279583, ENSG00000279584, ENSG00000279586, ENSG00000279588, ENSG00000279589, ENSG00000279590, ENSG00000279593, ENSG00000279601, ENSG00000279602, ENSG00000279608, ENSG00000279609, ENSG00000279610, ENSG00000279613, ENSG00000279617, ENSG00000279619, ENSG00000279620, ENSG00000279621, ENSG00000279629, ENSG00000279631, ENSG00000279635, ENSG00000279638, ENSG00000279640, ENSG00000279641,
ENSG00000279642, ENSG00000279650, ENSG00000279653, ENSG00000279656, ENSG00000279660, ENSG00000279672, ENSG00000279673, ENSG00000279675, ENSG00000279676, ENSG00000279686, ENSG00000279689, ENSG00000279690, ENSG00000279691, ENSG00000279692, ENSG00000279698, ENSG00000279699, ENSG00000279700, ENSG00000279701, ENSG00000279703, ENSG00000279704, ENSG00000279705, ENSG00000279708, ENSG00000279711, ENSG00000279713, ENSG00000279716,
ENSG00000279719, ENSG00000279720, ENSG00000279724, ENSG00000279725, ENSG00000279730, ENSG00000279737, ENSG00000279741, ENSG00000279742, ENSG00000279744, ENSG00000279748, ENSG00000279753, ENSG00000279755, ENSG00000279757, ENSG00000279758, ENSG00000279759, ENSG00000279764, ENSG00000279766, ENSG00000279768, ENSG00000279771, ENSG00000279772, ENSG00000279775, ENSG00000279781, ENSG00000279785, ENSG00000279789, ENSG00000279791,
ENSG00000279792, ENSG00000279799, ENSG00000279803, ENSG00000279805, ENSG00000279806, ENSG00000279808, ENSG00000279809, ENSG00000279811, ENSG00000279813, ENSG00000279817, ENSG00000279818, ENSG00000279819, ENSG00000279821, ENSG00000279825, ENSG00000279827, ENSG00000279835, ENSG00000279836, ENSG00000279839, ENSG00000279840, ENSG00000279852, ENSG00000279857, ENSG00000279859, ENSG00000279861, ENSG00000279862, ENSG00000279865,
ENSG00000279872, ENSG00000279877, ENSG00000279878, ENSG00000279879, ENSG00000279884, ENSG00000279886, ENSG00000279887, ENSG00000279889, ENSG00000279900, ENSG00000279901, ENSG00000279905, ENSG00000279907, ENSG00000279908, ENSG00000279909, ENSG00000279913, ENSG00000279917, ENSG00000279919, ENSG00000279923, ENSG00000279925, ENSG00000279929, ENSG00000279930, ENSG00000279931, ENSG00000279933, ENSG00000279935, ENSG00000279936,
ENSG00000279937, ENSG00000279939, ENSG00000279940, ENSG00000279945, ENSG00000279951, ENSG00000279952, ENSG00000279957, ENSG00000279959, ENSG00000279960, ENSG00000279962, ENSG00000279964, ENSG00000279970, ENSG00000279971, ENSG00000279977, ENSG00000279979, ENSG00000279981, ENSG00000279982, ENSG00000279986, ENSG00000279988, ENSG00000279992, ENSG00000279993, ENSG00000280003, ENSG00000280020, ENSG00000280023, ENSG00000280032,
ENSG00000280033, ENSG00000280034, ENSG00000280035, ENSG00000280040, ENSG00000280041, ENSG00000280042, ENSG00000280046, ENSG00000280047, ENSG00000280050, ENSG00000280053, ENSG00000280054, ENSG00000280060, ENSG00000280062, ENSG00000280067, ENSG00000280069, ENSG00000280073, ENSG00000280077, ENSG00000280082, ENSG00000280083, ENSG00000280087, ENSG00000280089, ENSG00000280097, ENSG00000280103, ENSG00000280104, ENSG00000280106,
ENSG00000280109, ENSG00000280116, ENSG00000280117, ENSG00000280121, ENSG00000280122, ENSG00000280125, ENSG00000280128, ENSG00000280129, ENSG00000280130, ENSG00000280132, ENSG00000280137, ENSG00000280138, ENSG00000280139, ENSG00000280143, ENSG00000280149, ENSG00000280151, ENSG00000280152, ENSG00000280153, ENSG00000280155, ENSG00000280156, ENSG00000280160, ENSG00000280161, ENSG00000280162, ENSG00000280163, ENSG00000280167,
ENSG00000280168, ENSG00000280170, ENSG00000280173, ENSG00000280175, ENSG00000280176, ENSG00000280177, ENSG00000280183, ENSG00000280186, ENSG00000280187, ENSG00000280194, ENSG00000280196, ENSG00000280208, ENSG00000280211, ENSG00000280212, ENSG00000280214, ENSG00000280216, ENSG00000280217, ENSG00000280220, ENSG00000280221, ENSG00000280222, ENSG00000280225, ENSG00000280232, ENSG00000280233, ENSG00000280238, ENSG00000280240,
ENSG00000280242, ENSG00000280245, ENSG00000280247, ENSG00000280248, ENSG00000280249, ENSG00000280254, ENSG00000280257, ENSG00000280260, ENSG00000280262, ENSG00000280265, ENSG00000280276, ENSG00000280277, ENSG00000280287, ENSG00000280295, ENSG00000280298, ENSG00000280299, ENSG00000280302, ENSG00000280303, ENSG00000280305, ENSG00000280310, ENSG00000280311, ENSG00000280312, ENSG00000280316, ENSG00000280319, ENSG00000280323,
ENSG00000280326, ENSG00000280329, ENSG00000280331, ENSG00000280332, ENSG00000280338, ENSG00000280339, ENSG00000280340, ENSG00000280345, ENSG00000280351, ENSG00000280352, ENSG00000280354, ENSG00000280355, ENSG00000280359, ENSG00000280362, ENSG00000280363, ENSG00000280365, ENSG00000280367, ENSG00000280369, ENSG00000280376, ENSG00000280379, ENSG00000280380, ENSG00000280385, ENSG00000280387, ENSG00000280388, ENSG00000280389,
ENSG00000280392, ENSG00000280394, ENSG00000280396, ENSG00000280399, ENSG00000280400, ENSG00000280404, ENSG00000280406, ENSG00000280407, ENSG00000280412, ENSG00000280414, ENSG00000280416, ENSG00000280417, ENSG00000280419, ENSG00000280426, ENSG00000280429, ENSG00000280432, ENSG00000280439, ENSG00000280440, ENSG00000280443, ENSG00000280444, ENSG00000280446, ENSG00000280449, ENSG00000280453, ENSG00000280454, ENSG00000280530,
ENSG00000280537, ENSG00000280550, ENSG00000280554, ENSG00000280560, ENSG00000280571, ENSG00000280575, ENSG00000280603, ENSG00000280607, ENSG00000280649, ENSG00000280671, ENSG00000280675, ENSG00000280683, ENSG00000280717, ENSG00000280734, ENSG00000280778, ENSG00000280828, ENSG00000280836, ENSG00000280850, ENSG00000280852, ENSG00000280890, ENSG00000280893, ENSG00000280904, ENSG00000280916, ENSG00000280968, ENSG00000280987,
ENSG00000281010, ENSG00000281039, ENSG00000281079, ENSG00000281112, ENSG00000281126, ENSG00000281133, ENSG00000281162, ENSG00000281267, ENSG00000281269, ENSG00000281273, ENSG00000281311, ENSG00000281325, ENSG00000281348, ENSG00000281359, ENSG00000281369, ENSG00000281420, ENSG00000281446, ENSG00000281501, ENSG00000281527, ENSG00000281548, ENSG00000281566, ENSG00000281620, ENSG00000281635, ENSG00000281641, ENSG00000281657,
ENSG00000281674, ENSG00000281676, ENSG00000281741, ENSG00000281760, ENSG00000281769, ENSG00000281781, ENSG00000281808, ENSG00000281825, ENSG00000281855, ENSG00000281873, ENSG00000281880, ENSG00000281881, ENSG00000281937, ENSG00000281938, ENSG00000281969, ENSG00000281974, ENSG00000282034, ENSG00000282199, ENSG00000282206, ENSG00000282278, ENSG00000282306, ENSG00000282381, ENSG00000282413, ENSG00000282501, ENSG00000282502,
ENSG00000282508, ENSG00000282527, ENSG00000282682, ENSG00000282718, ENSG00000282728, ENSG00000282795, ENSG00000282827, ENSG00000282836, ENSG00000282840, ENSG00000282852, ENSG00000282864, ENSG00000282870, ENSG00000282885, ENSG00000282897, ENSG00000282912, ENSG00000282933, ENSG00000282940, ENSG00000282950, ENSG00000282960, ENSG00000282968, ENSG00000282975, ENSG00000282988, ENSG00000282995, ENSG00000282996, ENSG00000283000,
ENSG00000283005, ENSG00000283010, ENSG00000283016, ENSG00000283023, ENSG00000283040, ENSG00000283057, ENSG00000283064, ENSG00000283065, ENSG00000283084, ENSG00000283108, ENSG00000283117, ENSG00000283123, ENSG00000283133, ENSG00000283138, ENSG00000283141, ENSG00000283142, ENSG00000283143, ENSG00000283149, ENSG00000283151, ENSG00000283155, ENSG00000283156, ENSG00000283176, ENSG00000283179, ENSG00000283182, ENSG00000283186,
ENSG00000283187, ENSG00000283189, ENSG00000283196, ENSG00000283197, ENSG00000283198, ENSG00000283201, ENSG00000283208, ENSG00000283220, ENSG00000283224, ENSG00000283228, ENSG00000283229, ENSG00000283233, ENSG00000283234, ENSG00000283245, ENSG00000283251, ENSG00000283253, ENSG00000283256, ENSG00000283263, ENSG00000283269, ENSG00000283270, ENSG00000283273, ENSG00000283277, ENSG00000283294, ENSG00000283299, ENSG00000283312,
ENSG00000283321, ENSG00000283328, ENSG00000283332, ENSG00000283338, ENSG00000283352, ENSG00000283356, ENSG00000283366, ENSG00000283367, ENSG00000283390, ENSG00000283396, ENSG00000283403, ENSG00000283411, ENSG00000283421, ENSG00000283430, ENSG00000283445, ENSG00000283467, ENSG00000283472, ENSG00000283479, ENSG00000283491, ENSG00000283511, ENSG00000283512, ENSG00000283515, ENSG00000283519, ENSG00000283525, ENSG00000283528,
ENSG00000283529, ENSG00000283533, ENSG00000283535, ENSG00000283549, ENSG00000283563, ENSG00000283580, ENSG00000283583, ENSG00000283586, ENSG00000283590, ENSG00000283602, ENSG00000283618, ENSG00000283619, ENSG00000283623, ENSG00000283625, ENSG00000283635, ENSG00000283659, ENSG00000283663, ENSG00000283679, ENSG00000283686, ENSG00000283693, ENTHD1, ENTPD1, ENTPD1-AS1, ENTPD2, ENTPD3,
ENTPD3-AS1, ENTPD4, ENTPD5, ENTPD6, ENTPD7, ENTPD8, ENTR1, ENTREP1, ENTREP2, ENTREP3, ENY2, EOGT, EOLA1, EOLA1-DT, EOLA2, EOLA2-DT, EOMES, EP300, EP300-AS1, EP400, EP400P1, EPAS1, EPB41, EPB41L1, EPB41L2,
EPB41L3, EPB41L4A, EPB41L4A-AS3, EPB41L4A-DT, EPB41L4B, EPB41L5, EPB42, EPC1, EPC1-AS1, EPC2, EPCAM, EPCIP, EPCIP-AS1, EPDR1, EPG5, EPGN, EPHA1, EPHA1-AS1, EPHA10, EPHA2, EPHA3, EPHA4, EPHA5, EPHA5-AS1, EPHA6,
EPHA7, EPHA8, EPHB1, EPHB2, EPHB3, EPHB4, EPHB6, EPHX1, EPHX2, EPHX3, EPHX4, EPIC1, EPIST, EPM2A, EPM2A-DT, EPM2AIP1, EPN1, EPN2, EPN3, EPO, EPOR, EPPIN, EPPK1, EPRS1, EPS15,
EPS15-AS1, EPS15L1, EPS8, EPS8L1, EPS8L2, EPS8L3, EPSTI1, EPX, EQTN, ERAL1, ERAP1, ERAP2, ERAS, ERBB2, ERBB3, ERBB4, ERBIN, ERC1, ERC2, ERCC1, ERCC2, ERCC3, ERCC4, ERCC5, ERCC6,
ERCC6L, ERCC6L2, ERCC6L2-AS1, ERCC8, EREG, ERF, ERFE, ERG, ERG28, ERGIC1, ERGIC2, ERGIC3, ERH, ERI1, ERI2, ERI3, ERI3-IT1, ERICH1, ERICH3, ERICH5, ERICH6, ERICH6-AS1, ERICH6B, ERLEC1, ERLIN1,
ERLIN2, ERLN, ERMAP, ERMARD, ERMN, ERMP1, ERN1, ERN2, ERO1A, ERO1B, ERP27, ERP29, ERP44, ERRFI1, ERV3-1, ERVFC1, ERVFRD-1, ERVH48-1, ERVK3-1, ERVMER34-1, ERVV-2, ERVW-1, ESAM, ESAM-AS1, ESCO1,
ESCO2, ESD, ESF1, ESM1, ESPL1, ESPN, ESPNL, ESR1, ESR2, ESRP1, ESRP2, ESRRA, ESRRB, ESRRG, ESS2, ESX1, ESYT1, ESYT2, ESYT3, ETAA1, ETF1, ETFA, ETFB, ETFBKMT, ETFDH,
ETFRF1, ETFRF1P1, ETHE1, ETNK1, ETNK1-DT, ETNK2, ETNPPL, ETS1, ETS1-AS1, ETS2, ETV1, ETV2, ETV3, ETV3L, ETV4, ETV5, ETV5-AS1, ETV6, ETV7, EVA1A, EVA1A-AS, EVA1B, EVA1C, EVC, EVC2,
EVI2A, EVI2B, EVI5, EVI5L, EVL, EVPL, EVPLL, EVX1, EVX1-AS, EWSAT1, EWSR1, EWSR1P2, EXD1, EXD2, EXD3, EXO1, EXO5, EXOC1, EXOC1L, EXOC2, EXOC3, EXOC3L1, EXOC3L2, EXOC3L4, EXOC4,
EXOC5, EXOC5P1, EXOC6, EXOC6B, EXOC7, EXOC8, EXOG, EXOSC1, EXOSC10, EXOSC2, EXOSC3, EXOSC4, EXOSC5, EXOSC6, EXOSC7, EXOSC8, EXOSC8P1, EXOSC9, EXPH5, EXT1, EXT2, EXTL1, EXTL2, EXTL3, EXTL3-AS1,
EYA1, EYA2, EYA3, EYA4, EYS, EZH1, EZH2, EZR, EZR-AS1, F10, F10-AS1, F11, F11-AS1, F11R, F12, F13A1, F2, F2R, F2RL1, F2RL3, F3, F5, F7, F8, F8A1,
FA2H, FAABTP, FAAH, FAAP100, FAAP20, FAAP24, FABP3, FABP5, FABP5P13, FABP5P3, FABP6, FADD, FADS1, FADS2, FADS3, FADS6, FAF1, FAF2, FAH, FAHD1, FAHD2A, FAHD2B, FAIM, FAIM2, FALEC,
FAM107A, FAM107B, FAM110A, FAM110B, FAM110C, FAM111A, FAM111A-DT, FAM111B, FAM114A1, FAM114A2, FAM117A, FAM117B, FAM120A, FAM120AOS, FAM120B, FAM120C, FAM124A, FAM131A, FAM131B, FAM131B-AS2, FAM131C, FAM131C2P, FAM133A, FAM133B, FAM133EP,
FAM133GP, FAM135A, FAM135A-AS1, FAM135B, FAM138E, FAM13A, FAM13B, FAM13C, FAM149A, FAM149B1, FAM149B1P1, FAM149DP, FAM151A, FAM151AP1, FAM151B, FAM151B-DT, FAM153CP, FAM156A, FAM157A, FAM157D, FAM161A, FAM161B, FAM162A, FAM162B, FAM163A,
FAM163B, FAM167A, FAM168A, FAM168B, FAM169A, FAM169BP, FAM170B, FAM171A1, FAM171A2, FAM171B, FAM174A, FAM174A-DT, FAM174B, FAM174C, FAM177B, FAM178B, FAM180A, FAM180B, FAM181A, FAM181A-AS1, FAM181B, FAM184A, FAM184B, FAM185A, FAM186A,
FAM186B, FAM187A, FAM187B, FAM187B2P, FAM193A, FAM193B, FAM194C, FAM199X, FAM204A, FAM209A, FAM20A, FAM20B, FAM20C, FAM215A, FAM216A, FAM217A, FAM217B, FAM218A, FAM219A, FAM219B, FAM21EP, FAM220A, FAM221A, FAM221B, FAM222A,
FAM222A-AS1, FAM222B, FAM225A, FAM225B, FAM227A, FAM227B, FAM228A, FAM228B, FAM229A, FAM229B, FAM230C, FAM234A, FAM234B, FAM237A, FAM237B, FAM238A, FAM240C, FAM241A, FAM241B, FAM242A, FAM24B, FAM25A, FAM25EP, FAM27C, FAM30A,
FAM32A, FAM3A, FAM3B, FAM3C, FAM3D, FAM41C, FAM43A, FAM43B, FAM47B, FAM47C, FAM47E, FAM47E-STBD1, FAM50A, FAM50B, FAM53A, FAM53B, FAM66C, FAM76A, FAM76AP1, FAM76B, FAM78A, FAM78B, FAM81A, FAM86B1, FAM86B2,
FAM86B3P, FAM86C1P, FAM86C2P, FAM86DP, FAM86EP, FAM86FP, FAM86GP, FAM86HP, FAM86JP, FAM86KP, FAM86LP, FAM86MP, FAM87A, FAM87B, FAM88B, FAM89A, FAM89B, FAM8A1, FAM90A1, FAM90A24, FAM91A1, FAM99B, FAM9A, FAM9B, FAM9C,
FAN1, FANCA, FANCB, FANCD2, FANCD2OS, FANCE, FANCF, FANCG, FANCI, FANCL, FANCM, FANK1, FANK1-AS1, FAP, FAR1, FAR2, FAR2-AS1, FAR2P2, FAR2P3, FARP1, FARP2, FARS2, FARS2-AS1, FARS2-AS2, FARSA,
FARSA-AS1, FARSB, FAS, FASN, FASTK, FASTKD1, FASTKD2, FASTKD3, FASTKD4, FASTKD5, FAT1, FAT1P1, FAT2, FAT3, FAT4, FAU, FAUP3, FAUP4, FAXC, FAXDC2, FBF1, FBH1, FBL, FBLIM1, FBLL1,
FBLN1, FBLN2, FBLN5, FBLN7, FBN1, FBN1-DT, FBN2, FBN3, FBP1, FBRS, FBRSL1, FBXL12, FBXL13, FBXL14, FBXL15, FBXL16, FBXL17, FBXL18, FBXL19, FBXL19-AS1, FBXL2, FBXL20, FBXL22, FBXL3, FBXL4,
FBXL5, FBXL6, FBXL7, FBXL8, FBXL9P, FBXO10, FBXO11, FBXO15, FBXO16, FBXO17, FBXO2, FBXO21, FBXO22, FBXO24, FBXO25, FBXO27, FBXO28, FBXO3, FBXO30, FBXO31, FBXO32, FBXO33, FBXO34, FBXO34-AS1, FBXO36,
FBXO38, FBXO39, FBXO4, FBXO41, FBXO42, FBXO43, FBXO44, FBXO45, FBXO46, FBXO47, FBXO48, FBXO5, FBXO6, FBXO7, FBXO8, FBXO9, FBXW10B, FBXW11, FBXW11P1, FBXW2, FBXW4, FBXW5, FBXW7, FBXW8, FBXW9,
FCAMR, FCER1G, FCER2, FCF1, FCF1P3, FCGR2A, FCGRT, FCHO1, FCHO2, FCHSD1, FCHSD2, FCMR, FCN1, FCN2, FCN3, FCRL2, FCRL4, FCRL5, FCRL6, FCRLB, FCSK, FDFT1, FDPS, FDPSP3, FDX1,
FDX2, FDXACB1, FDXR, FECH, FEM1A, FEM1AP2, FEM1AP3, FEM1B, FEM1C, FEN1, FENDRR, FER, FER1L4, FER1L5, FER1L6-AS1, FER1L6-AS2, FERD3L, FERMT1, FERMT2, FERMT3, FERP1, FERRY3, FES, FETUB, FEV,
FEZ2, FEZF1, FEZF1-AS1, FEZF2, FFAR1, FFAR2, FFAR3, FFAR4, FGD1, FGD2, FGD3, FGD4, FGD5, FGD5-AS1, FGD5P1, FGD6, FGF1, FGF10, FGF11, FGF12, FGF12-AS1, FGF12-AS2, FGF13, FGF13-AS1, FGF14,
FGF14-AS2, FGF14-IT1, FGF16, FGF17, FGF18, FGF19, FGF2, FGF20, FGF21, FGF22, FGF23, FGF3, FGF4, FGF5, FGF6, FGF8, FGF9, FGFBP2, FGFBP3, FGFBP3-AS1, FGFR1, FGFR1OP2, FGFR2, FGFR3, FGFR3P4,
FGFR3P6, FGFR4, FGFRL1, FGGY, FGL1, FGL2, FGR, FH, FHAD1, FHDC1, FHIP1A, FHIP1A-DT, FHIP1B, FHIP2A, FHIP2B, FHIT, FHL1, FHL1P1, FHL2, FHL3, FHOD1, FHOD3, FIBCD1, FIBP, FICD,
FIG4, FIGLA, FIGN, FIGNL1, FIGNL2, FIGNL2-DT, FILIP1, FILIP1L, FIMP1, FIP1L1, FIRRE, FIRRM, FIS1, FITM1, FITM2, FIZ1, FJX1, FKBP10, FKBP11, FKBP14, FKBP15, FKBP1A, FKBP1B, FKBP1C, FKBP2,
FKBP3, FKBP4, FKBP4P6, FKBP5, FKBP7, FKBP8, FKBP9, FKBPL, FKRP, FKTN, FKTN-AS1, FLACC1, FLAD1, FLCN, FLG-AS1, FLI1, FLII, FLJ12825, FLJ13224, FLJ20712, FLJ30679, FLJ33534, FLJ36000, FLJ38576, FLJ40194,
FLJ46284, FLNA, FLNB, FLNB-AS1, FLNC, FLNC-AS1, FLOT1, FLOT2, FLRT1, FLRT2, FLRT2-AS1, FLRT3, FLT1, FLT1P1, FLT3, FLT3LG, FLT4, FLVCR1, FLVCR1-DT, FLVCR2, FLVCR2-AS1, FLYWCH1, FLYWCH1-AS1, FLYWCH1P1, FLYWCH2,
FMC1, FMC1-LUC7L2, FMN1, FMN2, FMNL1, FMNL1-AS1, FMNL2, FMNL3, FMO1, FMO4, FMO5, FMO6P, FMO9P, FMOD, FMR1, FMR1-AS1, FMR1NB, FN1, FN3K, FN3KRP, FNBP1, FNBP1L, FNBP4, FNDC1-AS1, FNDC10,
FNDC11, FNDC3A, FNDC3B, FNDC4, FNDC5, FNIP1, FNIP2, FNTA, FNTB, FO393419.2, FO704657.1, FOCAD, FOCAD-AS1, FOLH1, FOLR1, FOLR2, FOLR3, FOS, FOSB, FOSL1, FOSL2, FOSL2-AS1, FOXA1, FOXA2, FOXA3,
FOXB2, FOXC1, FOXC2, FOXD1, FOXD2, FOXD2-AS1, FOXD3, FOXD3-AS1, FOXD4L1, FOXE1, FOXE3, FOXF1, FOXF2, FOXF2-DT, FOXH1, FOXI1, FOXI2, FOXI3, FOXJ1, FOXJ2, FOXJ3, FOXK1, FOXK2, FOXL1, FOXL2,
FOXL2NB, FOXM1, FOXN1, FOXN2, FOXN3, FOXN3-AS1, FOXN3P1, FOXN4, FOXO1, FOXO1B, FOXO3, FOXO3B, FOXO4, FOXO6-AS1, FOXP1, FOXP2, FOXP3, FOXP4, FOXP4-AS1, FOXQ1, FOXR1, FOXRED1, FOXRED2, FOXS1, FP325332.1,
FP565171.1, FPGS, FPGT, FPGT-TNNI3K, FPR1, FPR2, FRA10AC1, FRAS1, FRAT1, FRAT2, FREM2, FREM3, FREY1, FRG1, FRG1-DT, FRG1BP, FRG1CP, FRG1FP, FRG1HP, FRG1JP, FRG2LP, FRMD1, FRMD3, FRMD3-AS1, FRMD4A,
FRMD4B, FRMD5, FRMD6, FRMD6-AS1, FRMD7, FRMD8, FRMD8P1, FRMPD1, FRMPD2, FRMPD3, FRMPD4, FRRS1, FRRS1L, FRS2, FRS3, FRY, FRYL, FRZB, FSAF1, FSBP, FSCB, FSCN1, FSCN2, FSCN3, FSD1,
FSD1L, FSIP1, FSIP2, FST, FSTL1, FSTL3, FSTL4, FSTL5, FTCD, FTCD-AS1, FTCDNL1, FTH1, FTH1P10, FTH1P2, FTH1P22, FTH1P25, FTH1P29, FTH1P6, FTHL18P, FTL, FTLP12, FTLP13, FTLP19, FTMT, FTO,
FTOP1, FTSJ1, FTSJ3, FTX, FUBP1, FUBP3, FUCA1, FUCA2, FUNDC1, FUNDC2, FUOM, FURIN, FUS, FUT1, FUT2, FUT3, FUT4, FUT5, FUT6, FUT7, FUT8, FUT9, FUZ, FXN, FXNP2,
FXR1, FXR2, FXYD1, FXYD2, FXYD3, FXYD4, FXYD5, FXYD6, FXYD6-AS1, FXYD6-FXYD2, FXYD7, FYB1, FYB2, FYCO1, FYN, FYRD1, FYTTD1, FZD1, FZD10, FZD10-AS1, FZD2, FZD3, FZD4, FZD4-DT, FZD5,
FZD6, FZD7, FZD8, FZD9, FZR1, G0S2, G2E3, G2E3-AS1, G3BP1, G3BP2, G6PC3, G6PD, GAA, GAB1, GAB2, GAB3, GAB4, GABARAP, GABARAPL1, GABARAPL2, GABARAPL3, GABBR1, GABBR2, GABPA, GABPB1,
GABPB2, GABRA1, GABRA2, GABRA4, GABRA5, GABRA6, GABRB1, GABRB2, GABRB3, GABRD, GABRE, GABRG1, GABRG3, GABRP, GABRQ, GABRR1, GACAT1, GACAT2, GACAT3, GAD1, GAD2, GADD45A, GADD45B, GADD45G, GADD45GIP1,
GADL1, GAGE13, GAK, GAL, GAL3ST1, GAL3ST2, GAL3ST3, GAL3ST4, GALC, GALE, GALK1, GALK2, GALM, GALNS, GALNT1, GALNT10, GALNT11, GALNT12, GALNT13, GALNT14, GALNT15, GALNT16, GALNT17, GALNT18, GALNT18-AS1,
GALNT2, GALNT3, GALNT4, GALNT6, GALNT7, GALNT7-DT, GALNT8, GALNT9, GALNTL5, GALNTL6, GALP, GALR1, GALR2, GALT, GAMT, GAMTP2, GAN, GANAB, GANC, GAPDH, GAPDHP16, GAPDHP22, GAPDHP51, GAPDHP55, GAPDHP58,
GAPDHP62, GAPDHP74, GAPDHS, GAPLINC, GAPT, GAPVD1, GAR1, GAR1-DT, GAREM1, GAREM2, GARIN1B, GARIN2, GARIN3, GARIN5A, GARNL3, GARRE1, GARS1, GART, GAS1, GAS1RR, GAS2, GAS2L1, GAS2L1P2, GAS2L2, GAS2L3,
GAS5, GAS6, GAS6-DT, GAS7, GAS8-AS1, GASK1A, GASK1B, GASK1B-AS1, GAST, GATA1, GATA2, GATA3, GATA3-AS1, GATA4, GATA5, GATA6, GATA6-AS1, GATAD1, GATAD2A, GATAD2B, GATB, GATC, GATD1, GATD1-DT, GATD3,
GATM, GAU1, GBA1, GBA1LP, GBA2, GBE1, GBF1, GBGT1, GBP1, GBP2, GBP3, GBP5, GBX1, GBX2, GBX2-AS1, GCA, GCAT, GCATP1, GCAWKR, GCC1, GCC2, GCC2-AS1, GCDH, GCFC2, GCGR,
GCH1, GCHFR, GCK, GCKR, GCLC, GCLC-AS1, GCLM, GCM1, GCM2, GCN1, GCNA, GCNT1, GCNT2, GCNT2P1, GCNT3, GCOM1, GCSAML, GCSH, GCSHP2, GCSHP5, GCSIR, GDA, GDAP1, GDAP1L1, GDAP2,
GDE1, GDF1, GDF10, GDF11, GDF15, GDF2, GDF5, GDF6, GDF7, GDF9, GDI1, GDI2, GDNF, GDPD1, GDPD2, GDPD3, GDPD4, GDPD5, GDPGP1, GEM, GEMIN2, GEMIN4, GEMIN5, GEMIN6, GEMIN7,
GEMIN8, GEN1, GET1, GET1P1, GET3, GET4, GFAP, GFER, GFI1, GFI1B, GFM1, GFM2, GFOD1, GFOD2, GFOD3P, GFPT1, GFPT2, GFRA1, GFRA2, GFRA3, GFRAL, GFUS, GFY, GGA1, GGA2,
GGA3, GGACT, GGCT, GGCTP1, GGCX, GGH, GGN, GGNBP2, GGPS1, GGT1, GGT5, GGT6, GGT7, GGTA1, GGTA2P, GGTLC1, GGTLC2, GGTLC4P, GH1, GH2, GHDC, GHET1, GHITM, GHR, GHRH,
GHRHR, GHRL, GHRLOS, GHSR, GID4, GID8, GIGYF1, GIGYF2, GIHCG, GIMAP1, GIMAP1-GIMAP5, GIMAP5, GIMAP7, GIN1, GINM1, GINS1, GINS2, GINS3, GINS4, GIP, GIPC1, GIPC2, GIPC3, GIPR, GIRGL,
GIT1, GIT2, GJA3, GJA4, GJA5, GJA9, GJB1, GJB2, GJB3, GJB4, GJB5, GJB6, GJB7, GJC1, GJC2, GJC3, GJD2, GJD2-DT, GJD3, GJD4-AS1, GK, GK2, GK5, GKAP1, GLA,
GLB1, GLB1L, GLB1L2, GLB1L3, GLCCI1, GLCE, GLDC, GLDN, GLE1, GLG1, GLI1, GLI2, GLI3, GLI4, GLIDR, GLIPR1, GLIPR1L1, GLIPR1L2, GLIPR2, GLIS1, GLIS2, GLIS3, GLIS3-AS1, GLMN, GLMP,
GLO1, GLOD4, GLOD5, GLP1R, GLP2R, GLRA1, GLRA2, GLRA3, GLRB, GLRX, GLRX2, GLRX3, GLRX5, GLRX5P3, GLS, GLS2, GLT1D1, GLT8D1, GLT8D2, GLTC1, GLTP, GLTPD2, GLUD1, GLUD1P2, GLUD1P3,
GLUD2, GLUL, GLYATL1, GLYATL1-AS1, GLYATL3, GLYCAM1, GLYCTK, GLYR1, GLYR1P1, GM2A, GMCL1, GMCL1P2, GMCL2, GMDS, GMDS-DT, GMEB1, GMEB2, GMFB, GMFG, GMIP, GML, GMNC, GMNN, GMPPA, GMPPB,
GMPR, GMPR2, GMPS, GMPSP1, GNA11, GNA12, GNA13, GNA14, GNA15, GNA15-DT, GNAI1, GNAI2, GNAI3, GNAL, GNAO1, GNAO1-DT, GNAQ, GNAS, GNAS-AS1, GNAT1, GNAT2, GNAT3, GNAZ, GNB1, GNB1-DT,
GNB1L, GNB2, GNB3, GNB4, GNB5, GNE, GNG10, GNG11, GNG12, GNG12-AS1, GNG13, GNG2, GNG3, GNG4, GNG5, GNG5B, GNG7, GNG8, GNGT1, GNGT2, GNL1, GNL2, GNL3, GNL3L, GNL3LP1,
GNLY, GNMT, GNPAT, GNPDA1, GNPDA2, GNPNAT1, GNPTAB, GNPTG, GNRH2, GNRHR, GNRHR2, GNS, GOLGA1, GOLGA2, GOLGA2P11, GOLGA2P5, GOLGA2P9, GOLGA3, GOLGA4, GOLGA4-AS1, GOLGA5, GOLGA6A, GOLGA6L2, GOLGA6L9, GOLGA7,
GOLGA7B, GOLGA7B-DT, GOLGA8A, GOLGA8B, GOLGB1, GOLIM4, GOLM1, GOLM2, GOLPH3, GOLPH3L, GOLT1A, GOLT1B, GON4L, GON7, GOPC, GORAB, GORAB-AS1, GORASP1, GORASP2, GOSR1, GOSR2, GOT1, GOT1-DT, GOT1L1, GOT2,
GOT2P1, GOT2P3, GOT2P6, GOT2P7, GP5, GP6, GP9, GPA33, GPAA1, GPAA1P2, GPALPP1, GPAM, GPANK1, GPAT3, GPAT4, GPATCH1, GPATCH11, GPATCH2, GPATCH2L, GPATCH3, GPATCH4, GPATCH8, GPBAR1, GPBP1, GPBP1L1,
GPC1, GPC1-AS1, GPC2, GPC3, GPC4, GPC5, GPC6, GPCPD1, GPD1, GPD1L, GPD2, GPER1, GPHA2, GPHB5, GPHN, GPHRA, GPHRB, GPI, GPIHBP1, GPKOW, GPLD1, GPM6A, GPM6B, GPN1, GPN2,
GPN3, GPNMB, GPR101, GPR107, GPR108, GPR12, GPR132, GPR135, GPR137, GPR137B, GPR137C, GPR139, GPR143, GPR146, GPR148, GPR150, GPR152, GPR153, GPR155, GPR156, GPR157, GPR158, GPR158-AS1, GPR160, GPR161,
GPR162, GPR166P, GPR17, GPR173, GPR176, GPR176-DT, GPR179, GPR180, GPR19, GPR199P, GPR20, GPR21, GPR27, GPR3, GPR35, GPR37, GPR37L1, GPR39, GPR4, GPR50, GPR50-AS1, GPR6, GPR61, GPR63, GPR68,
GPR75, GPR75-ASB3, GPR78, GPR83, GPR84, GPR85, GPR87, GPR89P, GPRACR, GPRASP1, GPRASP2, GPRASP3, GPRC5A, GPRC5B, GPRC5C, GPRC5D, GPRC5D-AS1, GPRIN1, GPRIN2, GPRIN3, GPS1, GPS2, GPS2P2, GPSM1, GPSM2,
GPSM3, GPT, GPT2, GPX1, GPX2, GPX3, GPX4, GPX7, GPX8, GRAMD1A, GRAMD1B, GRAMD1C, GRAMD2A, GRAMD2B, GRAMD4, GRAMD4P3, GRAP2, GRB10, GRB14, GRB2, GRB7, GREB1, GREB1L, GREB1L-DT, GREM1,
GREM1-AS1, GREM2, GREP1, GRHL1, GRHL2, GRHL2-DT, GRHL3, GRHPR, GRIA1, GRIA2, GRIA3, GRIA4, GRID1, GRID1-AS2, GRID2, GRID2IP, GRIFIN, GRIK1, GRIK2, GRIK3, GRIK4, GRIK5, GRIN1, GRIN2A, GRIN2B,
GRIN2C, GRIN2D, GRIN3A, GRIN3B, GRINA, GRIP1, GRIP2, GRIPAP1, GRK1, GRK2, GRK3, GRK3-AS1, GRK4, GRK5, GRK5-AS1, GRK6, GRK7, GRM1, GRM2, GRM3, GRM4, GRM5P1, GRM6, GRM7, GRM7-AS3,
GRM8, GRN, GRP, GRPEL1, GRPEL2, GRPR, GRSF1, GRTP1, GRTP1-AS1, GRWD1, GS1-204I12.4, GS1-24F4.2, GSAP, GSC2, GSDMA, GSDMB, GSDMC, GSDMD, GSDME, GSE1, GSEC, GSG1, GSG1L, GSG1L2, GSK3A
